Organism: Drosophila melanogaster
Source: FlyEnrichr library GO Biological Process GeneRIF Predicted zscore
Set type: genes predicted for the term from their co-expression with genes already linked to it

Genes (89):
- AGO2 (Argonaute 2)
- AlaRS (Alanyl-tRNA synthetase)
- aop (anterior open)
- Arf1 (ADP ribosylation factor 1)
- Arp3 (Actin-related protein 3)
- blanks (blanks)
- CaBP1 (calcium-binding protein 1)
- CDase (Ceramidase)
- Cdc42 (Cell division cycle 42)
- CG3251 (uncharacterized protein)
- cindr (CIN85 and CD2AP related)
- cora (coracle)
- cpa (capping protein alpha)
- cpb (capping protein beta)
- CtsL1 (Cathepsin L1)
- Cul4 (Cullin 4)
- CycY (Cyclin Y)
- Cyfip (Cytoplasmic FMR1 interacting protein)
- Dark (Death-associated APAF1-related killer)
- dos (daughter of sevenless)
- drk (downstream of receptor kinase)
- egr (eiger)
- ena (enabled)
- EndoGI (Endonuclease G inhibitor)
- Exo84 (Exocyst 84)
- fs(1)Yb (female sterile (1) Yb)
- Gale (UDP-galactose 4'-epimerase)
- gammaCOP (Coat Protein (coatomer) gamma)
- Ge-1 (Ge-1)
- Gp93 (Glycoprotein 93)
- Gr61a (Gustatory receptor 61a)
- Hem (HEM-protein)
- Hipk (Homeodomain interacting protein kinase)
- JhI-21 (Juvenile hormone Inducible-21)
- Jra (Jun-related antigen)
- kuz (kuzbanian)
- l(2)gd1 (lethal (2) giant discs 1)
- LKRSDH (Lysine ketoglutarate reductase/saccharopine dehydrogenase)
- loco (locomotion defects)
- Madm (MLF1-adaptor molecule)
- Manf (Mesencephalic astrocyte-derived neurotrophic factor)
- MAPk-Ak2 (MAP kinase activated protein-kinase-2)
- mbf1 (multiprotein bridging factor 1)
- Moe (Moesin)
- mst (misato)
- Myo31DF (Myosin 31DF)
- ncd (non-claret disjunctional)
- Opa1 (Optic atrophy 1)
- Pak3 (Pak3)
- Pat1 (Protein interacting with APP tail-1)
- Pi3K92E (Phosphatidylinositol 3-kinase 92E)
- Pngl (PNGase-like)
- pnr (pannier)
- pnt (pointed)
- ppk28 (pickpocket 28)
- PPO3 (Prophenoloxidase 3)
- Pvr (PDGF- and VEGF-receptor related)
- Rab11 (Rab11)
- Rab6 (Rab6)
- Rac1 (Rac1)
- RhoGAP18B (Rho GTPase activating protein at 18B)
- Rip11 (Rab11 interacting protein)
- RNaseZ (Ribonuclease Z)
- Sara (Smad anchor for receptor activation)
- scaf (scarface)
- SCAR (SCAR)
- scf (supercoiling factor)
- Sec6 (Secretory 6)
- Septin2 (Septin 2)
- Shc (SHC-adaptor protein)
- SMC1 (Structural maintenance of chromosomes 1)
- spi (spitz)
- spz (spatzle)
- sqh (spaghetti squash)
- Src42A (Src oncogene at 42A)
- SREBP (Sterol regulatory element binding protein)
- step (steppke)
- Strica (Ser/Thr-rich caspase)
- Swip-1 (Swiprosin-1)
- Tbce (Tubulin-binding cofactor E)
- tsh (teashirt)
- unc-5 (unc-5)
- ush (u-shaped)
- Uvrag (UV-resistance associated gene)
- Vang (Van Gogh)
- Vps16A (Vacuolar protein sorting 16A)
- Xbp1 (X box binding protein-1)
- yata (yata)
- zfh1 (Zn finger homeodomain 1)

Set: glycosylation (GO:0070085)
